CREM (cAMP responsive element modulator) (part 6 of 6)
Homo sapiens, GTRD 20.06

Method: at least one ChIP-seq meta-cluster of the factor in the promoter, -1000 to +100 bp from the transcription start site

Bound genes, continued:
SMARCAD1, SMARCAD1-DT, SMARCAL1, SMARCC1, SMARCC2, SMARCD1, SMARCD2, SMARCD3, SMC1A, SMC2, SMC3, SMC4, SMC5, SMC6, SMCHD1, SMCO1, SMCO4, SMCR8, SMDT1, SMG1, SMG1P1, SMG1P3, SMG1P5, SMG5, SMG6,
SMG7, SMG7-AS1, SMG8, SMG9, SMIM10, SMIM10L1, SMIM10L2A, SMIM10L2B, SMIM12, SMIM13, SMIM14, SMIM14-DT, SMIM15, SMIM19, SMIM2-AS1, SMIM20, SMIM26, SMIM29-AS1, SMIM30, SMIM36, SMIM7, SMKR1, SMLR1, SMNDC1, SMOX,
SMPD1, SMPD2, SMPD3, SMPD4, SMPD4BP, SMS, SMTN, SMU1, SMUG1, SMURF1, SMURF2, SMYD2, SMYD3, SMYD4, SMYD5, SNAI1, SNAI3-AS1, SNAP23, SNAP25, SNAP25-AS1, SNAP29, SNAP47, SNAP91, SNAPC1, SNAPC2,
SNAPC3, SNAPC4, SNAPC5, SNAPIN, SNCB, SNCG, SND1, SNED1, SNF8, SNHG1, SNHG10, SNHG11, SNHG12, SNHG15, SNHG16, SNHG17, SNHG19, SNHG20, SNHG21, SNHG25, SNHG28, SNHG29, SNHG3, SNHG33, SNHG4,
SNHG5, SNHG7, SNHG8, SNIP1, SNORA13, SNORA14B, SNORA16A, SNORA17A, SNORA17B, SNORA21, SNORA24, SNORA26, SNORA37, SNORA48, SNORA50C, SNORA57, SNORA74B, SNORA78, SNORD104, SNORD118, SNORD12C, SNORD13, SNORD15A, SNORD2, SNORD25,
SNORD26, SNORD27, SNORD32A, SNORD33, SNORD34, SNORD35B, SNORD3J, SNORD42B, SNORD43, SNORD45C, SNORD46, SNORD49A, SNORD54, SNORD55, SNORD58B, SNORD59A, SNORD60, SNORD95, SNPH, SNRK, SNRNP200, SNRNP25, SNRNP27, SNRNP35, SNRNP40,
SNRNP48, SNRNP70, SNRPA, SNRPA1, SNRPA1-DT, SNRPB, SNRPB2, SNRPC, SNRPD1, SNRPD2, SNRPD3, SNRPE, SNRPF, SNRPF-DT, SNRPG, SNRPN, SNTB1-AS2, SNTB2, SNTG1, SNU13, SNUPN, SNURF, SNW1, SNX1, SNX10,
SNX10-AS1, SNX11, SNX12, SNX14, SNX15, SNX16, SNX17, SNX18, SNX19, SNX2, SNX22, SNX25, SNX27, SNX29, SNX29P2, SNX3, SNX30, SNX30-DT, SNX32, SNX4, SNX5, SNX8, SNX9, SOAT1, SOCS2,
SOCS2-AS1, SOCS3, SOCS3-DT, SOCS4, SOCS5, SOCS6, SOCS7, SOD2, SOD3, SON, SORBS1, SORBS2, SORBS2-AS1, SORBS3, SORD2P, SORL1, SORL1-AS1, SORT1, SOS1, SOSTDC1, SOWAHC, SOWAHD, SOX12, SOX2-OT, SOX6,
SOX9, SOX9-AS1, SP1, SP100, SP110, SP140, SP140L, SP2, SP3, SP4, SP5, SP6, SP8, SPA17, SPACA5, SPACA6, SPACA9, SPAG1, SPAG16, SPAG17, SPAG4, SPAG5, SPAG6, SPAG7, SPAG8,
SPAG9, SPART, SPART-AS1, SPAST, SPATA1, SPATA13, SPATA2, SPATA20, SPATA24, SPATA31A6, SPATA31G1, SPATA32, SPATA33, SPATA4, SPATA41, SPATA6, SPATA6L, SPATA7, SPATC1, SPATC1L, SPATS2, SPATS2L, SPC25, SPCS1, SPCS2,
SPCS3, SPCS3-AS1, SPDL1, SPDYC, SPECC1, SPECC1-DT, SPEF1, SPEG, SPEN, SPESP1, SPG21, SPHK1, SPHK2, SPI1, SPIB, SPICE1, SPIN1, SPIN2B, SPIN3, SPIN4, SPINDOC, SPINK4, SPINK5, SPINT2, SPIRE1,
SPIRE2, SPMAP2L, SPMIP8, SPNS1, SPNS2, SPOCD1, SPOCK1, SPOCK2, SPOP, SPOPL, SPOUT1, SPPL2A, SPPL2B, SPPL3, SPRED1, SPRED2, SPRED3, SPRING1, SPRTN, SPRY1, SPRY2, SPRYD3, SPRYD4, SPRYD7, SPSB3,
SPTA1, SPTAN1, SPTB, SPTBN1, SPTBN4, SPTBN5, SPTLC1, SPTLC2, SPTLC3, SPTSSA, SPTY2D1, SQLE, SQLE-DT, SQSTM1, SRA1, SRARP, SRBD1, SRCAP, SRCIN1, SRD5A1, SRD5A3, SRD5A3-AS1, SREBF1, SREBF2, SREK1,
SREK1IP1, SRF, SRFBP1, SRGAP1, SRGAP2, SRGAP2C, SRGAP3, SRGN, SRI, SRM, SRP14, SRP14-DT, SRP19, SRP54, SRP68, SRP72, SRP72P2, SRP9, SRPK1, SRPK3, SRPRA, SRPRB, SRR, SRRD, SRRM1,
SRRM2, SRRM2-AS1, SRRM3, SRRM5, SRRT, SRSF1, SRSF10, SRSF11, SRSF2, SRSF3, SRSF4, SRSF5, SRSF6, SRSF7, SRSF8, SRSF9, SRXN1, SS18L1, SS18L2, SSB, SSBP1, SSBP2, SSBP3, SSBP4, SSC4D,
SSC5D, SSH1, SSH2, SSMEM1, SSNA1, SSPN-AS1, SSR1, SSR2, SSR3, SSR4, SSR4P1, SSRP1, SSTR2, SSTR5, SSTR5-AS1, SSU72, SSU72-AS1, SSUH2, SSX1, SSX2IP, SSX3, ST13, ST14, ST18, ST20,
ST20-MTHFS, ST3GAL1, ST3GAL2, ST3GAL3, ST3GAL4, ST3GAL5, ST3GAL6, ST6GAL1, ST6GALNAC1, ST6GALNAC6, ST7-AS1, ST7-OT4, ST7L, ST8SIA1, ST8SIA6-AS1, STAG1, STAG1-DT, STAG2, STAG3, STAG3L3, STAG3L4, STAG3L5P, STAM, STAM-DT, STAM2,
STAMBP, STAP1, STAP2, STAR, STARD10, STARD3, STARD3NL, STARD4, STARD5, STARD6, STARD7, STARD8, STAT1, STAT2, STAT3, STAT4, STAT5B, STAT6, STAU1, STAU2, STAU2-AS1, STC2, STEAP1, STEAP1B-AS1, STEEP1,
STIL, STIM1, STIM2, STIM2-AS1, STIMATE, STIMATE-MUSTN1, STING1, STIP1, STK10, STK11, STK11IP, STK16, STK17A, STK17B, STK25, STK26, STK3, STK32B, STK32C, STK35, STK36, STK38, STK38L, STK4, STK4-DT,
STK40, STKLD1, STMN1, STMN3, STMP1, STN1, STOM, STOML1, STOML2, STON2, STPG1, STPG2, STRA6, STRADA, STRADB, STRAP, STRIP1, STRN, STRN3, STRN4, STT3A, STT3A-AS1, STT3B, STUB1, STUM,
STX10, STX11, STX12, STX16, STX16-NPEPL1, STX18, STX18-AS1, STX1A, STX1B, STX2, STX3, STX4, STX5, STX5-DT, STX6, STX7, STX8, STXBP1, STXBP2, STXBP3, STXBP5, STXBP5-AS1, STXBP5L, STYK1, STYX,
STYXL1, SUB1, SUCLG1, SUCLG2, SUCLG2-DT, SUCO, SUDS3, SUFU, SUGCT, SUGP1, SUGP2, SUGT1, SUGT1-DT, SUGT1P1, SUGT1P3, SUGT1P4-STRA6LP, SUGT1P4-STRA6LP-CCDC180, SULF2, SULT1A2, SULT1C4, SULT2A1, SULT2B1, SULT4A1, SULT6B1, SUMF2,
SUMO1, SUMO2, SUMO3, SUN1, SUN2, SUN3, SUOX, SUPT16H, SUPT20H, SUPT3H, SUPT4H1, SUPT5H, SUPT6H, SUPT7L, SUPV3L1, SURF1, SURF2, SURF4, SUSD4, SUSD6, SUV39H1, SUV39H2, SUZ12, SV2B, SVIL,
SVIL-AS1, SVIP, SVOP, SWAP70, SWI5, SWSAP1, SWT1, SYAP1, SYBU, SYCE2, SYCE3, SYCN, SYCP2, SYCP2L, SYDE2, SYF2, SYK, SYMPK, SYN1, SYNCRIP, SYNCRIPP1, SYNDIG1L, SYNE1, SYNE2, SYNE3-AS1,
SYNGAP1, SYNGR2, SYNGR3, SYNGR4, SYNJ1, SYNJ2BP, SYNJ2BP-COX16, SYNPO, SYNPO2, SYNPO2L-AS1, SYNRG, SYP, SYPL1, SYS1, SYS1-DBNDD2, SYT11, SYT17, SYT3, SYT5, SYT7, SYT9-AS1, SYTL3, SYTL4, SYTL5, SYVN1,
SZRD1, SZT2, TAB1, TAB2, TAB3, TACC1, TACC3, TACO1, TACR1, TACR1-AS1, TACR2, TACSTD2, TADA1, TADA2A, TADA2B, TADA3, TAF1, TAF10, TAF11, TAF12, TAF13, TAF15, TAF1A, TAF1A-AS1, TAF1B,
TAF1C, TAF1D, TAF2, TAF3, TAF4B, TAF5, TAF5L, TAF6L, TAF7, TAF8, TAF9, TAF9B, TAFA2, TAFA4, TAFAZZIN, TAGAP, TAGAP-AS1, TAGLN2, TAL1, TALDO1, TAMALIN, TAMM41, TANC1, TANGO2, TANGO6,
TANK, TAOK1, TAOK2, TAOK3, TAP1, TAP2, TAPBP, TAPBPL, TAPT1, TAPT1-AS1, TARBP2, TARDBP, TARS1, TARS2, TARS3, TAS1R1, TASOR, TASOR2, TASP1, TAT-AS1, TATDN1, TATDN2, TATDN3, TAX1BP1, TAX1BP1-AS1,
TBC1D1, TBC1D10A, TBC1D10B, TBC1D10C, TBC1D12, TBC1D13, TBC1D14, TBC1D15, TBC1D16, TBC1D17, TBC1D19, TBC1D20, TBC1D22A, TBC1D22B, TBC1D23, TBC1D24, TBC1D25, TBC1D2B, TBC1D31, TBC1D32, TBC1D4, TBC1D5, TBC1D8, TBC1D8-AS1, TBC1D8B,
TBCA, TBCB, TBCC, TBCCD1, TBCD, TBCEL, TBCK, TBILA, TBL1X, TBL1XR1, TBL3, TBP, TBPL1, TBR1, TBX1, TBX10, TBX18, TBX21, TBX3, TBX4, TBX6, TBXAS1, TCAF1, TCAF2, TCAIM,
TCAM1P, TCEA1, TCEA2, TCEAL1, TCEAL8, TCEAL9, TCEANC, TCEANC2, TCERG1, TCF12, TCF19, TCF25, TCF3, TCF4, TCF7, TCF7L2, TCFL5, TCHP, TCIM, TCIRG1, TCOF1, TCP1, TCP11L1, TCP11L2, TCTN1,
TCTN2, TCTN3, TDG, TDH, TDP1, TDP2, TDRD10, TDRD3, TDRD7, TDRG1, TDRKH, TDRKH-AS1, TEAD1, TEAD3, TEC, TECPR1, TECPR2, TECR, TEDC1, TEF, TEFM, TEKT1, TEKT3, TELO2, Telomerase-vert,
TEN1-CDK3, TENT2, TENT4A, TENT4B, TENT5A, TENT5B, TEPSIN, TERC, TERF2, TES, TESC, TESK2, TESPA1, TET1, TET2, TET3, TEX10, TEX11, TEX14, TEX19, TEX2, TEX261, TEX29, TEX30, TEX38,
TEX50, TEX9, TF, TFAM, TFAP2A, TFAP4, TFB1M, TFB2M, TFCP2, TFDP1, TFDP2, TFE3, TFEB, TFG, TFIP11, TFIP11-DT, TFPT, TFR2, TFRC, TG, TGDS, TGFB1, TGFB2, TGFB3, TGFBI,
TGFBR2, TGFBR3, TGIF1, TGIF2, TGIF2-RAB5IF, TGILR, TGM2, TGM5, TGOLN2, TGS1, TH2LCRR, THADA, THAP1, THAP10, THAP11, THAP12, THAP2, THAP3, THAP4, THAP5, THAP6, THAP7, THAP7-AS1, THAP8, THAP9,
THAP9-AS1, THBS2, THBS3, THBS3-AS1, THBS4, THEM4, THEM6, THG1L, THNSL1, THOC1, THOC2, THOC3, THOC5, THOP1, THPO, THRAP3, THRB, THTPA, THUMPD1, THUMPD3, THUMPD3-AS1, THYN1, TIAL1, TIALD, TICAM1,
TICAM2, TICRR, TIGAR, TIGD1, TIGD2, TIGD3, TIGD4, TIGD5, TIGD6, TIGD7, TIGIT, TIMELESS, TIMM10, TIMM10B, TIMM13, TIMM17A, TIMM17B, TIMM21, TIMM22, TIMM23, TIMM23B, TIMM29, TIMM44, TIMM50, TIMM8A,
TIMM8B, TIMM9, TIMMDC1, TIMP1, TINAG, TINAGL1, TINF2, TIPARP, TIPE1, TIPE2, TIPIN, TIPRL, TIRAP-AS1, TJAP1, TJP1, TJP2, TJP3, TK1, TK2, TKFC, TKT, TLCD1, TLCD2, TLCD3B, TLCD4,
TLCD4-RWDD3, TLCD5, TLDC2, TLE1, TLE1-DT, TLE2, TLE3, TLE4, TLE5, TLE6, TLK1, TLK2, TLL2, TLN1, TLN2, TLNRD1, TLR1, TLR5, TLR6, TLR9, TM2D1, TM2D2, TM2D3, TM4SF1, TM4SF1-AS1,
TM4SF19, TM4SF19-AS1, TM4SF5, TM7SF2, TM7SF3, TM9SF1, TM9SF2, TM9SF3, TM9SF4, TMA16, TMA7, TMBIM1, TMBIM4, TMBIM6, TMC4, TMC5-AS1, TMC6, TMC7, TMC8, TMCC1, TMCC2, TMCC3, TMCO1, TMCO2, TMCO6,
TMED1, TMED10, TMED2, TMED3, TMED4, TMED5, TMED7, TMED7-TICAM2, TMED8, TMED9, TMEM101, TMEM102, TMEM106B, TMEM106C, TMEM108, TMEM109, TMEM109-DT, TMEM11, TMEM11-DT, TMEM114, TMEM115, TMEM116, TMEM117, TMEM120A, TMEM120B,
TMEM121, TMEM121B, TMEM123, TMEM123-DT, TMEM126A, TMEM126B, TMEM127, TMEM128, TMEM129, TMEM131, TMEM131L, TMEM132A, TMEM134, TMEM135, TMEM138, TMEM140, TMEM141, TMEM143, TMEM144, TMEM147, TMEM147-AS1, TMEM14B, TMEM14B-DT, TMEM14C, TMEM150A,
TMEM150B, TMEM154, TMEM156, TMEM160, TMEM161A, TMEM161B, TMEM161B-DT, TMEM164, TMEM165, TMEM167A, TMEM167B, TMEM167B-DT, TMEM169, TMEM17, TMEM170A, TMEM170B, TMEM175, TMEM177, TMEM179B, TMEM18, TMEM18-DT, TMEM181, TMEM183A, TMEM184A, TMEM184C,
TMEM185B, TMEM186, TMEM187, TMEM191A, TMEM191B, TMEM191C, TMEM198, TMEM198B, TMEM200B, TMEM201, TMEM203, TMEM205, TMEM208, TMEM209, TMEM212, TMEM214, TMEM216, TMEM217, TMEM218, TMEM219, TMEM222, TMEM229B, TMEM230, TMEM231, TMEM232,
TMEM234, TMEM237, TMEM242, TMEM243, TMEM245, TMEM248, TMEM250, TMEM255A, TMEM256, TMEM258, TMEM259, TMEM260, TMEM263, TMEM263-DT, TMEM266, TMEM266-AS1, TMEM267, TMEM268, TMEM277P, TMEM30A-DT, TMEM33, TMEM38A, TMEM39A, TMEM39B, TMEM41A,
TMEM41B, TMEM42, TMEM43, TMEM44, TMEM50B, TMEM51, TMEM51-AS1, TMEM52, TMEM53, TMEM59, TMEM59L, TMEM60, TMEM62, TMEM63A, TMEM63B, TMEM64, TMEM65, TMEM67, TMEM68, TMEM69, TMEM70, TMEM74B, TMEM78, TMEM79, TMEM80,
TMEM82, TMEM86A, TMEM8B, TMEM9, TMEM91, TMEM94, TMEM95, TMEM97, TMEM9B, TMF1, TMLHE, TMOD1, TMOD2, TMOD3, TMPO, TMPO-AS1, TMPOP2, TMPPE, TMPRSS11F, TMPRSS4, TMSB10, TMSB15B, TMSB4X, TMSB4XP4, TMTC2,
TMTC3, TMTC4, TMUB1, TMUB2, TMX1, TMX2, TMX2-CTNND1, TMX3, TMX4, TNC, TNF, TNFAIP1, TNFAIP2, TNFAIP3, TNFAIP8, TNFRSF10A, TNFRSF10A-DT, TNFRSF10B, TNFRSF10C, TNFRSF10D, TNFRSF12A, TNFRSF17, TNFRSF19, TNFRSF21, TNFRSF9,
TNFSF13B, TNFSF14, TNFSF4, TNFSF8, TNFSF9, TNIK, TNIP1, TNIP2, TNK1, TNK2, TNKS, TNKS2, TNKS2-DT, TNNI2, TNNT1, TNPO1, TNPO2, TNPO3, TNRC18, TNRC6A, TNRC6B, TNRC6C, TNRC6C-AS1, TNS1, TNS2,
TNS2-AS1, TNS3, TNS4, TOB1, TOB1-AS1, TOB2, TOE1, TOGARAM1, TOLLIP, TOLLIP-DT, TOM1, TOM1L2, TOMM20, TOMM22, TOMM34, TOMM40, TOMM5, TOMM6, TOMM7, TONSL, TOP1, TOP1MT, TOP2A, TOP2B, TOP3A,
TOP3B, TOP6BL, TOPBP1, TOPORS, TOR1A, TOR1AIP1, TOR1AIP2, TOR1B, TOR2A, TOR4A, TOX4, TP53, TP53BP1, TP53BP2, TP53INP2, TP53RK, TP53TG1, TP73, TPCN2, TPD52, TPD52L1, TPD52L2, TPGS1, TPGS2, TPH2,
TPI1, TPI1P2, TPK1, TPM1, TPM3, TPM3P9, TPM4, TPMT, TPP1, TPP2, TPPP2, TPPP3, TPR, TPRA1, TPRG1L, TPRKB, TPRN, TPST1, TPST2, TPT1, TPTEP1, TPX2, TRA2A, TRA2B, TRABD,
TRABD-AS1, TRABD2B, TRADD, TRAF1, TRAF2, TRAF3IP2-AS1, TRAF3IP3, TRAF4, TRAF5, TRAF6, TRAF7, TRAFD1, TRAIP, TRAJ11, TRAJ12, TRAJ23, TRAJ31, TRAJ47, TRAJ7, TRAK1, TRAK2, TRAM1, TRAM2-AS1, TRAP1, TRAPPC1,
TRAPPC10, TRAPPC11, TRAPPC12, TRAPPC13, TRAPPC14, TRAPPC2, TRAPPC2B, TRAPPC2L, TRAPPC3, TRAPPC4, TRAPPC5, TRAPPC6A, TRAPPC6B, TRAPPC8, TRAPPC9, TRAV3, TRAV40, TRAV41, TRAV8-2, TRBV13, TRBV14, TRBV20-1, TRBV23OR9-2, TRBV7-2, TRBV7-4,
TRBV8-1, TRBV9, TRCR1, TRD-AS1, TRDMT1, TREML1, TREML2, TREX1, TREX2, TRGV1, TRGV3, TRGV7, TRGVB, TRIAP1, TRIB1, TRIB2, TRIB3, TRIM11, TRIM13, TRIM16, TRIM16L, TRIM23, TRIM24, TRIM25, TRIM26,
TRIM27, TRIM28, TRIM31, TRIM32, TRIM33, TRIM35, TRIM37, TRIM38, TRIM39, TRIM4, TRIM40, TRIM41, TRIM44, TRIM45, TRIM46, TRIM47, TRIM5, TRIM52, TRIM55, TRIM59, TRIM59-IFT80, TRIM6, TRIM6-TRIM34, TRIM65, TRIM66,
TRIM67, TRIM68, TRIM69, TRIM7, TRIOBP, TRIP10, TRIP11, TRIP12, TRIP13, TRIP4, TRIP6, TRIQK, TRIR, TRIT1, TRMO, TRMT1, TRMT10A, TRMT10B, TRMT10C, TRMT11, TRMT112, TRMT13, TRMT1L, TRMT2A, TRMT44,
TRMT5, TRMT6, TRMT61A, TRMT61B, TRMU, TRNAU1AP, TRNP1, TRNT1, TROAP, TRPC1, TRPC4AP, TRPC6P5, TRPC7, TRPM2, TRPM4, TRPM7, TRPS1, TRPT1, TRPV2, TRPV3, TRRAP, TRUB1, TRUB2, TSACC, TSC1,
TSC2, TSC22D1, TSC22D1-AS1, TSC22D2, TSC22D3, TSC22D4, TSEN15, TSEN2, TSEN34, TSEN54, TSFM, TSG101, TSGA10, TSHR, TSHZ1, TSLIG1, TSLIG2, TSLIG3B, TSLIG3C, TSLP, TSN, TSNARE1, TSNAX, TSNAX-DISC1, TSNAX-DT,
TSNAXIP1, TSPAN10, TSPAN12, TSPAN13, TSPAN17, TSPAN3, TSPAN31, TSPAN32, TSPAN4, TSPAN8, TSPEAR-AS1, TSPOAP1, TSPOAP1-AS1, TSPYL1, TSPYL2, TSPYL4, TSPYL5, TSPYL6, TSR1, TSR2, TSR3, TSSC4, TSSK3, TSSK6, TSTD2,
TSTD3, TTBK1, TTBK2, TTC1, TTC12, TTC12-DT, TTC13, TTC14, TTC14-DT, TTC16, TTC17, TTC19, TTC21A, TTC21B, TTC22, TTC23, TTC23L, TTC23L-AS1, TTC27, TTC28-AS1, TTC3, TTC31, TTC32, TTC33, TTC38,
TTC39A, TTC39C, TTC39DP, TTC4, TTC41P, TTC5, TTC6, TTC7A, TTC7B, TTC8, TTC9B, TTC9C, TTF1, TTF2, TTI1, TTI2, TTK, TTL, TTLL1, TTLL1-AS1, TTLL11, TTLL12, TTLL13, TTLL4, TTLL5,
TTLL7, TTLL9, TTPAL, TTR, TTYH2, TTYH3, TUBA1A, TUBA1B, TUBA1C, TUBA3FP, TUBA4A, TUBAL3, TUBAP14, TUBB, TUBB2A, TUBB3, TUBB4A, TUBB4B, TUBB6, TUBD1, TUBE1, TUBG1, TUBGCP2, TUBGCP3, TUBGCP5,
TUBGCP6, TUFM, TULP3, TUSC2, TUT1, TUT4, TUT7, TVP23A, TVP23B, TVP23C, TVP23C-CDRT4, TWF1, TWF2, TWF2-DT, TWNK, TWSG1, TWSG1-DT, TXK, TXLNA, TXLNB, TXLNG, TXN, TXN2, TXNDC11, TXNDC12,
TXNDC15, TXNDC16, TXNDC5, TXNDC9, TXNIP, TXNL1, TXNL4A, TXNL4B, TXNRD1, TXNRD2, TYK2, TYMP, TYMS, TYRO3, TYSND1, TYW1, TYW1B, TYW2, TYW3, TYW5, TZMP1, U2AF1, U2AF1L4, U2AF2, U2SURP,
U2SURP-AS1, U47924.2, U62631.1, U91324.1, U91328.3, U95743.1, UACA, UAP1, UBA1, UBA2, UBA3, UBA52, UBA6, UBA6-DT, UBA7, UBAC1, UBAC2, UBAC2-AS1, UBALD1, UBALD2, UBAP1, UBAP2, UBAP2L, UBASH3A, UBASH3B,
UBB, UBC, UBE2A, UBE2B, UBE2D1, UBE2D2, UBE2D3, UBE2D4, UBE2DNL, UBE2E1, UBE2E2, UBE2E2-DT, UBE2E3, UBE2F, UBE2F-SCLY, UBE2G1, UBE2G2, UBE2H, UBE2I, UBE2I-AS1, UBE2J1, UBE2J2, UBE2K, UBE2L3, UBE2L6,
UBE2M, UBE2N, UBE2O, UBE2Q1, UBE2Q2, UBE2Q2P1, UBE2Q2P13, UBE2R2, UBE2S, UBE2T, UBE2V1, UBE2V1P4, UBE2V2, UBE2W, UBE2Z, UBE3A, UBE3B, UBE3C, UBE3D, UBE4A, UBE4B, UBFD1, UBIAD1, UBL3, UBL4A,
UBL5, UBL7, UBL7-DT, UBLCP1, UBN1, UBN2, UBOX5, UBP1, UBQLN1, UBQLN1-AS1, UBQLN2, UBQLN3, UBQLN4, UBR1, UBR2, UBR3, UBR4, UBR5, UBR7, UBTD1, UBTF, UBXN1, UBXN10, UBXN11, UBXN2A,
UBXN2B, UBXN4, UBXN6, UBXN7, UBXN8, UCA1, UCHL3, UCHL5, UCK1, UCK2, UCKL1, UCP2, UEVLD, UFC1, UFD1, UFD1-AS1, UFL1, UFM1, UFSP1, UFSP2, UGCG, UGDH, UGDH-AS1, UGGT1, UGGT2,
UGP2, UGT1A6, UGT2A3, UGT2B10, UGT2B4, UGT2B7, UGT8, UHMK1, UHRF1, UHRF2, UICLM, UIMC1, ULBP1, ULBP2, ULK3, ULK4, UMAD1, UMODL1, UMPS, UNC13A, UNC13B, UNC13D, UNC45A, UNC50, UNC5A,
UNC5B, UNC5C, UNC79, UNC80, UNC93B1, UNG, UNK, UNKL, UNKL-AS1, UPF1, UPF2, UPF3A, UPF3B, UPP1, UPP2, UPP2-IT1, UPRT, UQCC1, UQCC4, UQCC5, UQCC6, UQCR10, UQCRB, UQCRC1, UQCRC2,
UQCRFS1-DT, UQCRH, UQCRQ, URB1, URB2, URGCP, URI1, URM1, UROD, UROS, USB1, USE1, USF1, USF2, USF3, USHBP1, USO1, USP1, USP10, USP11, USP12, USP14, USP15, USP16, USP19,
USP2, USP2-AS1, USP20, USP21, USP22, USP25, USP28, USP3, USP30, USP31, USP32, USP33, USP34, USP34-DT, USP35, USP36, USP37, USP38, USP38-DT, USP39, USP4, USP40, USP42, USP44, USP45,
USP47, USP48, USP49, USP5, USP51, USP53, USP54, USP6NL, USP7, USP8, USP9X, USPL1, UST, UTP11, UTP14A, UTP15, UTP23, UTP25, UTP3, UTP4, UTP6, UTRN, UTS2B, UVRAG, UVSSA,
UXT, UXT-AS1, VAC14, VAMP1, VAMP2, VAMP3, VAMP4, VAMP5, VAMP7, VAMP8, VANGL2, VAPA, VAPB, VARS2, VASH2, VASP, Vault-3, VAV1, VAV3, VAV3-AS1, VAX2, VBP1, VCAM1, VCAN, VCF1,
VCF2, VCL, VCP, VCPIP1, VCPKMT, VDAC1, VDAC1P13, VDAC2, VDAC3, VDR, VEGFA, VEZF1, VEZT, VGF, VGLL4, VHL, VIL1, VILL, VIM, VIM-AS1, VIPAS39, VIPR1, VIRMA, VIRMA-DT, VKORC1,
VKORC1L1, VLDLR-AS1, VMA12, VMA21, VMA22, VMAC, VMP1, VNN2, VNN3P, VOPP1, VPS11, VPS13A, VPS13B, VPS13B-DT, VPS13C, VPS13D, VPS16, VPS18, VPS25, VPS26A, VPS26B, VPS26C, VPS28, VPS29, VPS33A,
VPS33B, VPS33B-DT, VPS35L, VPS36, VPS37A, VPS37B, VPS37C, VPS37D, VPS39, VPS41, VPS45, VPS4A, VPS4B, VPS50, VPS51, VPS52, VPS53, VPS54, VPS72, VPS8, VPS9D1, VRK1, VRK2, VRK3, VRTN,
VSIG10, VSIG10L, VSIR, VSTM4, VSTM5, VTA1, VTI1A, VTI1B, VTN, VTRNA1-1, VTRNA1-2, VTRNA1-3, VTRNA2-1, VWA1, VWA5A, VWA7, VWA8, VWA8-AS1, VWC2L, VWDE, WAPL, WAPL-DT, WARS1, WARS2, WARS2-AS1,
WAS, WASF1, WASF2, WASF3, WASHC2A, WASHC2C, WASHC2FP, WASHC3, WASHC4, WASHC5, WASL, WASL-DT, WBP1, WBP11, WBP2, WBP2NL, WBP4, WDCP, WDFY1, WDFY2, WDFY4, WDHD1, WDPCP, WDR1, WDR11,
WDR11-DT, WDR12, WDR13, WDR18, WDR20, WDR24, WDR25, WDR26, WDR27, WDR3, WDR31, WDR33, WDR35, WDR35-DT, WDR36, WDR37, WDR4, WDR41, WDR43, WDR44, WDR45, WDR45B, WDR46, WDR47, WDR48,
WDR5, WDR53, WDR54, WDR55, WDR59, WDR5B, WDR5B-DT, WDR6, WDR62, WDR7, WDR70, WDR73, WDR74, WDR75, WDR77, WDR81, WDR82, WDR83, WDR83OS, WDR87, WDR89, WDR90, WDR91, WDSUB1, WDTC1,
WEE1, WEE2-AS1, WFDC3, WHAMM, WHR1, WHRN, WHSC1L2P, WIPF1, WIPF2, WIPI1, WIPI2, WIZ, WNK1, WNK4, WNT1, WNT10A, WNT2B, WNT3, WNT7A, WNT9B, WRAP53, WRAP73, WRN, WRNIP1, WSB1,
WSB2, WSCD2, WT1, WT1-AS, WTAP, WWC2, WWC2-AS1, WWOX, WWP1, WWTR1, XAB2, XBP1, XIAP, XIST, XK, XKR4-AS1, XKR6, XKR9, XNDC1N, XPC, XPNPEP1, XPNPEP3, XPO1, XPO4, XPO5,
XPO6, XPO7, XPOT, XPOTP1, XPR1, XRCC1, XRCC2, XRCC3, XRCC4, XRCC5, XRCC6, XRN1, XRN2, XRRA1, XTBD1, XXYLT1, XXYLT1-AS1, XXYLT1-AS2, XYLB, XYLT1, YAE1, YAE1-DT, YAF2, YARS1, YARS2,
YBEY, YBX1, YBX3, YDJC, YEATS2, YEATS4, YIF1A, YIF1B, YIPF2, YIPF3, YIPF4, YIPF5, YIPF6, YJU2, YJU2B, YKT6, YLPM1, YME1L1, YOD1, YPEL1, YPEL2, YPEL3, YPEL3-DT, YPEL4, YPEL5,
YRDC, YTHDC1, YTHDC2, YTHDF1, YTHDF2, YTHDF3, YWHAB, YWHAE, YWHAG, YWHAH, YWHAQ, YWHAZ, YY1, YY1AP1, Y_RNA, Z82214.1, Z82244.2, Z93241.1, Z93930.2, Z93930.3, Z94721.1, Z95114.4, Z97653.1, Z98749.1, Z98752.4,
Z99572.1, Z99774.1, Z99943.1, ZAR1L, ZBBX, ZBED11, ZBED3, ZBED3-AS1, ZBED6, ZBED8L, ZBTB1, ZBTB10, ZBTB11, ZBTB11-AS1, ZBTB12, ZBTB14, ZBTB17, ZBTB18, ZBTB2, ZBTB20, ZBTB20-AS4, ZBTB20-AS5, ZBTB21, ZBTB24, ZBTB25,
ZBTB26, ZBTB3, ZBTB32, ZBTB33, ZBTB34, ZBTB35, ZBTB37, ZBTB38, ZBTB4, ZBTB40, ZBTB41, ZBTB42, ZBTB43, ZBTB44, ZBTB44-DT, ZBTB45, ZBTB46, ZBTB47, ZBTB48, ZBTB49, ZBTB5, ZBTB6, ZBTB7A, ZBTB7B, ZBTB8A,
ZBTB9, ZC2HC1C, ZC3H10, ZC3H11A, ZC3H12A, ZC3H12C, ZC3H12D, ZC3H13, ZC3H15, ZC3H18, ZC3H3, ZC3H4, ZC3H6, ZC3H7A, ZC3H7B, ZC3H8, ZC3HAV1, ZC3HC1, ZC4H2, ZCCHC12, ZCCHC13, ZCCHC14, ZCCHC17, ZCCHC2, ZCCHC4,
ZCCHC7, ZCCHC8, ZCCHC9, ZCRB1, ZCWPW1, ZCWPW2, ZDBF2, ZDHHC1, ZDHHC12, ZDHHC13, ZDHHC16, ZDHHC18, ZDHHC2, ZDHHC20, ZDHHC24, ZDHHC3, ZDHHC4, ZDHHC5, ZDHHC6, ZDHHC7, ZDHHC8, ZDHHC8BP, ZDHHC9, ZEB1, ZEB1-AS1,
ZEB2, ZEB2-AS1, ZER1, ZFAND1, ZFAND2A, ZFAND2A-DT, ZFAND2B, ZFAND3, ZFAND3-DT, ZFAND4, ZFAND5, ZFAND6, ZFAS1, ZFAT, ZFC3H1, ZFHX2, ZFHX3, ZFHX3-AS1, ZFP1, ZFP14, ZFP30, ZFP36, ZFP36L1, ZFP36L2, ZFP37,
ZFP62, ZFP69B, ZFP90, ZFP91, ZFPL1, ZFPM1, ZFR2, ZFTRAF1, ZFX, ZFX-AS1, ZFYVE1, ZFYVE16, ZFYVE19, ZFYVE21, ZFYVE26, ZFYVE27, ZFYVE28, ZFYVE9, ZGPAT, ZGRF1, ZHX1, ZHX1-C8orf76, ZHX3, ZIC4, ZIK1,
ZIM2, ZIM2-AS1, ZKSCAN1, ZKSCAN2, ZKSCAN4, ZKSCAN5, ZKSCAN8, ZMAT1, ZMAT2, ZMAT3, ZMAT5, ZMIZ1, ZMIZ1-AS1, ZMIZ2, ZMPSTE24, ZMYM1, ZMYM2, ZMYM3, ZMYM4, ZMYM5, ZMYM6, ZMYND12, ZMYND15, ZMYND19, ZMYND8,
ZNF10, ZNF100, ZNF101, ZNF106, ZNF112, ZNF114, ZNF12, ZNF121, ZNF132, ZNF133, ZNF134, ZNF136, ZNF138, ZNF14, ZNF140, ZNF141, ZNF142, ZNF143, ZNF143-AS1, ZNF146, ZNF148, ZNF155, ZNF16, ZNF160, ZNF165,
ZNF169, ZNF17, ZNF174, ZNF175, ZNF18, ZNF180, ZNF181, ZNF182, ZNF184, ZNF185, ZNF189, ZNF19, ZNF195, ZNF2, ZNF20, ZNF200, ZNF202, ZNF205, ZNF207, ZNF211, ZNF212, ZNF213, ZNF213-AS1, ZNF215, ZNF217,
ZNF219, ZNF22-AS1, ZNF221, ZNF222, ZNF223, ZNF224, ZNF225, ZNF225-AS1, ZNF226, ZNF227, ZNF229, ZNF23, ZNF230, ZNF230-DT, ZNF232, ZNF232-AS1, ZNF233, ZNF234, ZNF235, ZNF236-DT, ZNF239, ZNF24, ZNF248, ZNF25, ZNF25-DT,
ZNF250, ZNF251, ZNF252P, ZNF254, ZNF256, ZNF257, ZNF26, ZNF260, ZNF263, ZNF264, ZNF266, ZNF267, ZNF268, ZNF271P, ZNF273, ZNF274, ZNF276, ZNF277, ZNF280B, ZNF280C, ZNF280D, ZNF281, ZNF282, ZNF283, ZNF284,
ZNF285, ZNF286A, ZNF286B, ZNF292, ZNF296, ZNF3, ZNF30, ZNF300P1, ZNF302, ZNF304, ZNF316, ZNF317, ZNF318, ZNF319, ZNF32, ZNF320, ZNF321P, ZNF324, ZNF324B, ZNF326, ZNF329, ZNF331, ZNF333, ZNF335, ZNF337,
ZNF337-AS1, ZNF33A, ZNF34, ZNF341-AS1, ZNF343, ZNF345, ZNF347, ZNF35, ZNF350, ZNF350-AS1, ZNF354A, ZNF354B, ZNF358, ZNF366, ZNF367, ZNF37A, ZNF37BP, ZNF382, ZNF383, ZNF384, ZNF385A, ZNF391, ZNF394, ZNF395, ZNF396,
ZNF397, ZNF398, ZNF407, ZNF407-AS1, ZNF408, ZNF41, ZNF410, ZNF414, ZNF416, ZNF417, ZNF418, ZNF419, ZNF420, ZNF423, ZNF425, ZNF426, ZNF426-DT, ZNF429, ZNF43, ZNF430, ZNF431, ZNF432, ZNF436, ZNF436-AS1, ZNF438,
ZNF439, ZNF44, ZNF440, ZNF444, ZNF445, ZNF446, ZNF449, ZNF45, ZNF451, ZNF460, ZNF460-AS1, ZNF461, ZNF470, ZNF470-DT, ZNF473, ZNF473-AS1, ZNF48, ZNF484, ZNF485, ZNF487, ZNF490, ZNF491, ZNF493, ZNF496, ZNF497,
ZNF500, ZNF501, ZNF502, ZNF503, ZNF503-AS1, ZNF503-AS2, ZNF506, ZNF507, ZNF510, ZNF511, ZNF511-PRAP1, ZNF512, ZNF513, ZNF514, ZNF516, ZNF516-AS1, ZNF517, ZNF518A, ZNF519, ZNF521, ZNF524, ZNF526, ZNF527, ZNF528, ZNF528-AS1,
ZNF529, ZNF529-AS1, ZNF530, ZNF532, ZNF540, ZNF543, ZNF544, ZNF546, ZNF547, ZNF548, ZNF549, ZNF550, ZNF551, ZNF552, ZNF554, ZNF555, ZNF558, ZNF559, ZNF559-ZNF177, ZNF560, ZNF561, ZNF561-AS1, ZNF562, ZNF563, ZNF565,
ZNF566, ZNF566-AS1, ZNF567, ZNF568, ZNF569, ZNF56P, ZNF57, ZNF570, ZNF571, ZNF571-AS1, ZNF572, ZNF573, ZNF574, ZNF575, ZNF576, ZNF578, ZNF579, ZNF580, ZNF581, ZNF582, ZNF582-DT, ZNF583, ZNF584, ZNF585A, ZNF585B,
ZNF586, ZNF587, ZNF587B, ZNF589, ZNF592, ZNF593, ZNF594, ZNF594-DT, ZNF596, ZNF598, ZNF599, ZNF605, ZNF606, ZNF606-AS1, ZNF607, ZNF608, ZNF609, ZNF610, ZNF611, ZNF613, ZNF614, ZNF615, ZNF616, ZNF619, ZNF620,
ZNF622, ZNF623, ZNF624, ZNF626, ZNF627, ZNF628, ZNF629, ZNF630, ZNF638, ZNF639, ZNF641, ZNF644, ZNF646, ZNF649, ZNF652-AS1, ZNF653, ZNF654, ZNF655, ZNF658, ZNF660, ZNF664, ZNF667, ZNF667-AS1, ZNF668, ZNF669,
ZNF670, ZNF670-ZNF695, ZNF672, ZNF674, ZNF674-AS1, ZNF675, ZNF677, ZNF680, ZNF681, ZNF683, ZNF684, ZNF687, ZNF687-AS1, ZNF688, ZNF689, ZNF69, ZNF691, ZNF691-DT, ZNF692, ZNF692-DT, ZNF695, ZNF696, ZNF697, ZNF699, ZNF7,
ZNF70, ZNF703, ZNF706, ZNF708, ZNF709, ZNF71, ZNF710, ZNF711, ZNF714, ZNF717, ZNF718, ZNF721, ZNF724, ZNF726, ZNF736, ZNF738, ZNF74, ZNF740, ZNF746, ZNF747, ZNF747-DT, ZNF749, ZNF75A, ZNF75D, ZNF76,
ZNF761, ZNF764, ZNF765, ZNF766, ZNF767P, ZNF77, ZNF770, ZNF772, ZNF773, ZNF774, ZNF775, ZNF776, ZNF778, ZNF778-DT, ZNF780A, ZNF780B, ZNF781, ZNF782, ZNF783, ZNF785, ZNF786, ZNF787, ZNF789, ZNF79, ZNF790,
ZNF790-AS1, ZNF791, ZNF792, ZNF799, ZNF8, ZNF8-DT, ZNF8-ERVK3-1, ZNF800, ZNF805, ZNF808, ZNF81, ZNF813, ZNF814, ZNF816, ZNF816-ZNF321P, ZNF821, ZNF823, ZNF827, ZNF829, ZNF83, ZNF830, ZNF833P, ZNF836, ZNF837, ZNF839,
ZNF84, ZNF84-DT, ZNF841, ZNF843, ZNF850, ZNF850-DT, ZNF852, ZNF862, ZNF875, ZNF876P, ZNF879, ZNF888, ZNF890P, ZNF891, ZNF892, ZNF91, ZNF92, ZNF93, ZNFX1, ZNG1A, ZNG1B, ZNG1E, ZNHIT1, ZNHIT2, ZNHIT3,
ZNHIT6, ZNRD2, ZNRF1, ZNRF3, ZNRF3-AS1, ZPBP2, ZPR1, ZRANB2, ZRANB2-DT, ZRANB3, ZRSR2, ZSCAN12, ZSCAN16, ZSCAN16-AS1, ZSCAN18, ZSCAN2, ZSCAN20, ZSCAN21, ZSCAN22, ZSCAN23, ZSCAN25, ZSCAN26, ZSCAN30, ZSCAN31, ZSCAN32,
ZSCAN5A, ZSCAN5A-AS1, ZSCAN9, ZSWIM1, ZSWIM3, ZSWIM4, ZSWIM5, ZSWIM6, ZSWIM7, ZSWIM8, ZSWIM9, ZUP1, ZW10, ZWILCH, ZWINT, ZXDC, ZYG11A, ZYX, ZZEF1, ZZZ3
